Gene set: Intellectual Disability
Species: Homo sapiens
Database: Harmonizome dataset HuGE Navigator Gene-Phenotype Associations
Description: A specific developmental disorder that involves significant limitations both in mental functioning and in adaptive behavior such as communicating, taking care of him or herself, and social skills. (Human Disease Ontology, DOID_1059)
Set type: phenotype
Association: gene-phenotype associations by automated GWAS curation
Measurement: genetic association by text-mining

Genes (53):
ANKH, APOE, ARID1A, ARID1B, ASTN2, AUTS2, CC2D1A, CC2D2A, CEP89, COMT, DEAF1, DHFR, DIO2, DLG2, DNMT3A, DPP6, DRD4, EIF4A3, ESR2, FOXP2, GRIN3A, GRM7, IL1RAPL1, KCNH2, KCNJ3,
KDM5C, MPP7, MTR, MTRR, NRGN, NRXN1, PIK3C3, RNF213, RNPS1, SCN1A, SCN2A, SETBP1, SLC6A3, SMARCA2, SMARCA4, SMARCB1, SMARCE1, SMG6, SNAP25, STXBP1, SYNGAP1, TRIO, UBE2A, UBE3A, UPF3A,
VIP, ZFHX4, ZMYND11
